Compound: WAY-352023
Species: Homo sapiens
Database: Probes & Drugs

Targets (7):
- FFP: biochemical pActivity 4.2
- HTT (huntingtin): biochemical pActivity 4.6
- MAPT (microtubule associated protein tau): biochemical pActivity 5.32
- NPC1 (NPC intracellular cholesterol transporter 1): biochemical pActivity 5.8
- RAB9A (RAB9A, member RAS oncogene family): biochemical pActivity 5.5
- RORC (RAR related orphan receptor C): biochemical pActivity 5.0
- SMN1 (survival of motor neuron 1, telomeric): biochemical pActivity 4.9
